Organism: Homo sapiens
Source: KEA3, ARCHS4.coexp library
Content: genes co-expressed with the kinase across public RNA-seq samples

Co-expressed genes (300):
TIAL1, VRK3, PRPF39, FAM221A, PDS5B, FNIP1, BROX, ANP32E, NOS2P3, RBM22P2, SLC30A7, RBBP5, ADNP, CACUL1, SEC22B, MMS22L, IRAG2, MTPAP, SLC25A5P1, CHP1, B3GNT7, MARCHF6, CSTF1, LRRC70, IZUMO2,
MBNL1, ZNF714, SCYL3, ATRX, THRAP3, RO60, ZNF713, MTF2, NUP43, MRPS17P1, LIN52, HCAR1, PPP1CB, TMEM68, TRIM59, TBL1XR1, PTGR3, ZNF662, MED12L, PIAS2, ZNF891, KRTAP12-3, CEP41, RHBG, WTAP,
PKD1L2, TOR1AIP2, PER2, CSTL1, SHE, RPL7P51, EXOSC6, FAM30B, AFG2A, VSIG10, DAAM1, BRWD1, ZNF101, FAM234B, MIMS1, FOXP1, ZNF320, MTND4P30, TMTC3, CARMIL1, OLA1P3, ANKRD40, USHBP1, WASF2, FAM76A,
MARVELD2, USP8, NAA15, ZBTB8B, CNOT9, NANOG, CSNK1A1, ETV6, UBE2B, RPL18AP3, UBASH3B, PCDHGA10, MIDEAS, TLK1, ZNG1C, TSPYL1, ING3, ZNF688, MEMO1, ZNG1A, PPP2R5C, ZNF284, PCBD2, CNR2, LRRC57,
EYA3, EI24, MEIS1, JMJD1C, KIR3DX1, EBF1, ZBTB25, HELLS, PARD6B, LCOR, ZCCHC7, CNEP1R1, PAFAH1B2, SLFN12L, ZBTB8A, PTEN, N4BP2L2, MKRN9P, LSM12, FLT3, ZC3HAV1, ZFX, SLC25A48, TYW5, NEK8,
ANKRD10, LRTM1, KRTAP12-2, NUGGC, NR6A1, BAG4, ZNF286A, ZNF587, TTC39C, GLB1L3, ARID2, SPATA4, LRRTM4, AP4S1, MIX23, BCAS4, ZNF716, ZNF969P, LCMT2, LRRC69, SLX4IP, PABIR3, FANCD2, MIXL1, BARD1,
PLEKHA3, ZNG1E, STPG1, IAH1, H3-3B, TRIM73, OPRD1, ZNF814, RPS6KA6, ZNF850, ZNF8, PGBD4, KRTAP26-1, PRXL2C, XRRA1, ZNF99, MTHFD2P1, ZNF100, SMAD2, RC3H1, CEP43, TFAP4, TMEM41B, CRIPTO3, SMU1,
GDPGP1, TMEM33, ARF6, ETNK1, LCLAT1, STRN3, EEF1A1P3, AEBP2, SENP5, CASP2, GYG2P1, NPAP1, OR7D2, NUDT19, RPL7P33, LPIN3, TCF23, CACNB4, F2RL3, TMEM170A, CARD8, THAP5, RUNX1, LYPD4, RAD52,
SLC25A45, CA5A, LYRM7, SHOX, MYO15A, SRSF10, ZNF90, MORN3, HS3ST1, PHACTR2, MTFMT, ZNF397, FBXL20, DIS3L, RBBP4, RRP15, STAG3L3, RAB21, ARID1B, THUMPD1, S100Z, EIF2S3, GABPB2, PTBP2, RPL3P2,
CASP10, NPFFR1, SRSF6, PGGT1B, TAF8, HEPACAM, PPP6R3, U2AF1L4, MAPK1IP1L, TNFSF13B, PAX5, ZNF665, FAM124A, RAP2B, SOCS2, PDE4C, TRIM13, CAPZA1, MCM9, HNRNPH1, MRPL42, CCDC38, SKA1, SAR1A, FAM117B,
SET, GAN, PCDHB1, PLD5, MIER1, LRRC75A, ZNF333, NOG, DMC1, CA5B, SFXN2, SKIL, CRIPTO, MOGAT3, RBM39, TMEM209, TNRC6B, MDM4, RAP2C, SLC60A2P1, LAT2, ZNF121, TRAPPC2, EIF4E, SRSF3,
PDZD7, SUZ12P1, SUGT1, TRIM38, APOOL, SERINC5, R3HDM2, MPV17L, DCUN1D1, MARCKSL1P2, APOBEC3D, BCL10, BTBD7P1, CCNI2, TRA2A, RRN3P1, TSPAN10, KRTAP10-7, SBNO1, DNAJC3, DNMT3A, GPLD1, LHFPL5, SCLY, ZNF557

Kinase: PAN3 (poly(A) specific ribonuclease subunit PAN3)
